Sparse eyelashes
Homo sapiens, DisGeNET, all sources

UMLS: C1843300
Class: Finding

Score 0.1 to 0.3 (60):
- BRAF (B-Raf proto-oncogene, serine/threonine kinase)
- CDH3 (cadherin 3)
- COL11A1 (collagen type XI alpha 1 chain)
- CST6 (cystatin E/M)
- DKC1 (dyskerin pseudouridine synthase 1)
- DLX4 (distal-less homeobox 4)
- DPH1 (diphthamide biosynthesis 1)
- DSP (desmoplakin)
- EDA (ectodysplasin A)
- EDNRA (endothelin receptor type A)
- FBN2 (fibrillin 2)
- GJA1 (gap junction protein alpha 1)
- GJB2 (gap junction protein beta 2)
- ITGA3 (integrin subunit alpha 3)
- LMNA (lamin A/C)
- LSS (lanosterol synthase)
- NF1 (neurofibromin 1)
- PTPN11 (protein tyrosine phosphatase non-receptor type 11)
- NECTIN1 (nectin cell adhesion molecule 1)
- RMRP (RNA component of mitochondrial RNA processing endoribonuclease)
- RPL21 (ribosomal protein L21)
- SNRPE (small nuclear ribonucleoprotein polypeptide E)
- TRPS1 (transcriptional repressor GATA binding 1)
- ALX1 (ALX homeobox 1)
- TP63 (tumor protein p63)
- BANF1 (barrier to autointegration nuclear assembly factor 1)
- CLDN1 (claudin 1)
- FIG4 (FIG4 phosphoinositide 5-phosphatase)
- LPAR6 (lysophosphatidic acid receptor 6)
- ZMPSTE24 (zinc metallopeptidase STE24)
- EBP (EBP cholestenol delta-isomerase)
- GJB6 (gap junction protein beta 6)
- EDAR (ectodysplasin A receptor)
- SPINK5 (serine peptidase inhibitor Kazal type 5)
- POLR3A (RNA polymerase III subunit A)
- B4GALT7 (beta-1,4-galactosyltransferase 7)
- DOLK (dolichol kinase)
- KANK2 (KN motif and ankyrin repeat domains 2)
- MBTPS2 (membrane bound transcription factor peptidase, site 2)
- SOX18 (SRY-box transcription factor 18)
- TMCO1 (transmembrane and coiled-coil domains 1)
- GTPBP2 (GTP binding protein 2)
- NOP10 (NOP10 ribonucleoprotein)
- NHP2 (NHP2 ribonucleoprotein)
- VAC14 (VAC14 component of PIKFYVE complex)
- HR (HR lysine demethylase and nuclear receptor corepressor)
- WDR35 (WD repeat domain 35)
- ALX4 (ALX homeobox 4)
- NECTIN4 (nectin cell adhesion molecule 4)
- KREMEN1 (kringle containing transmembrane protein 1)
- ANTXR1 (ANTXR cell adhesion molecule 1)
- TSR2 (TSR2 ribosome maturation factor)
- KRT74 (keratin 74)
- EDARADD (EDAR associated via death domain)
- MPLKIP (M-phase specific PLK1 interacting protein)
- KRT25 (keratin 25)
- DSG4 (desmoglein 4)
- APCDD1 (APC down-regulated 1)
- LIPH (lipase H)
- RNU4ATAC (RNA, U4atac small nuclear)
